GJB6 (Homo sapiens): relations recorded in MSigDB transcription factor motif sets

GJB6 has its expression controlled by ETS2; LEF1; NF1; PAX4; SP1; TCF3; VSX1; ZBTB14.